farnesyl diphosphate kinase activity
Canis lupus familiaris, Gene Ontology annotations

Catalysis of the reaction: 2-trans,6-trans-farnesyl diphosphate + ATP = 2-trans,6-trans-farnesyl triphosphate + ADP.

Identifier: GO:0047887
Synonyms: farnesyl-diphosphate kinase activity
Parent terms: is a kinase activity; is a phosphotransferase activity, phosphate group as acceptor
Aspect: molecular function
Evidence codes: IEA electronic annotation; ISS sequence or structural similarity

Genes annotated directly (1):
- NME1 (non-metastatic cells 1, protein (NM23A) expressed in): enables, IEA; ISS
